Organism: Homo sapiens
Source: Harmonizome dataset CTD Gene-Chemical Interactions
Set type: chemical
Association: gene-chemical associations by manual literature curation
Measurement: association by literature curation

Genes (9):
ABCG2, KL, LCT, UGT1A1, UGT1A10, UGT1A4, UGT1A8, UGT1A9, UGT2B10

Set: Glucuronides
Link: http://ctdbase.org/detail.go?type=chem&acc=D020719
